Organism: Mus musculus
Source: Alliance of Genome Resources curated wild-type expression
Aspect: anatomical structure

Genes expressed here (1):
- Pde11a (phosphodiesterase 11A): (TS28, immunohistochemistry) PMID:33127481

Structure: dermis adipose tissue
Identifier: EMAPA:36871
Parent terms: is a adipose tissue; is a dermis connective tissue
